Organism: Mus musculus
Source: Gene Ontology annotations
Aspect: biological process
Evidence codes: IBA biological aspect of ancestor; IEA electronic annotation; IMP mutant phenotype; ISO sequence orthology; ISS sequence or structural similarity

Genes annotated directly (6):
- Tcap (titin-cap): involved in, IBA; IEA; ISO
- Lmod3 (leiomodin 3 (fetal)): involved in, IEA; ISO
- Prox1 (prospero homeobox 1): involved in, IMP PMID:19091769
- Acta1 (actin alpha 1, skeletal muscle): involved in, ISS; IBA; IEA; ISO
- Actc1 (actin, alpha, cardiac muscle 1): acts upstream of or within, IMP PMID:9114002
- Ttn (titin): involved in, ISO

GO term: skeletal muscle thin filament assembly
The aggregation, arrangement and bonding together of proteins to form the actin-based thin filaments of myofibrils in skeletal muscle.
Identifier: GO:0030240
Parent terms: is a actin filament organization; part of skeletal myofibril assembly
